# intein-mediated protein splicing

Organism: Caenorhabditis elegans
Source: Gene Ontology annotations
Aspect: biological process
Evidence codes: IEA electronic annotation

The removal of an internal amino acid sequence (an intein) from a protein during protein maturation; the excision of inteins is precise and the N- and C-terminal exteins are joined by a normal peptide bond. Protein splicing involves 4 nucleophilic displacements by the 3 conserved splice junction residues.

Genes annotated directly: involved in, IEA (9):
- grd-1 (Ground-like domain-containing protein)
- grd-11 (GRounDhog (hedgehog-like family))
- grd-2 (Ground-like domain-containing protein)
- qua-1 (Protein qua-1)
- wrt-1 (Warthog protein 1 N-product)
- wrt-4 (Warthog protein 4 N-product)
- wrt-6 (Warthog protein 6 N-product)
- wrt-7 (Warthog protein 1)
- wrt-8 (Warthog protein 8 N-product)

Identifier: GO:0016539
Parent terms: is a protein splicing
